microRNA set: defense response to bacterium (GO:0042742)
Species: Homo sapiens
Database: miEAA, GO Annotations mature

microRNAs (2):
hsa-miR-140-5p hsa-miR-223-3p
